G-protein beta-subunit binding
Sus scrofa, Gene Ontology annotations

Binding to a G-protein beta subunit.

Identifier: GO:0031681
Synonyms: G-beta protein subunit binding
Parent terms: is a protein binding
Aspect: molecular function
Evidence codes: IBA biological aspect of ancestor; IEA electronic annotation; ISS sequence or structural similarity

Genes annotated directly (5):
- F2R (coagulation factor II thrombin receptor): enables, ISS; IEA
- F2RL1 (F2R like trypsin receptor 1): enables, ISS; IEA
- GNG13 (G protein subunit gamma 13): enables, IEA; IBA
- OPRM1 (opioid receptor mu 1): enables, IBA
- RASD1 (ras related dexamethasone induced 1): enables, IBA

Genes annotated directly: enables, IEA (16):
A0A287ACS9, GNG10, GNG11, GNG12, GNG14, GNG2, GNG3, GNG4, GNG5, GNG7, GNG8, GNGT1, LOC100621431, LOC110255211, PLCB3, RGS11
